GO term: lymphocyte migration into lymph node
Species: Macaca mulatta
Database: Gene Ontology annotations
Description: The movement of a lymphocyte within the lymphatic system into a lymph node, and its subsequent positioning within defined functional compartments such as sites of cell activation by antigen.
Identifier: GO:0097022
Synonyms: lymphocyte homing
Parent terms: is a lymphocyte migration into lymphoid organs
Aspect: biological process
Evidence codes: IEA electronic annotation

Genes annotated directly (1):
- WNK1 (WNK lysine deficient protein kinase 1): involved in, IEA
